Transcription factor: TLX3 (T cell leukemia homeobox 3)
Species: Homo sapiens
Database: TransmiR v3, literature

Activated microRNAs (6):
- hsa-mir-17: PMID 19148830
- hsa-mir-19b: PMID 19148830
- hsa-mir-19a: PMID 19148830
- hsa-mir-92a: PMID 19148830
- hsa-mir-20a: PMID 19148830
- hsa-mir-18a: PMID 19148830
